Relations of Homo sapiens CSRP2 in MSigDB transcription factor motif sets, through Pathway Commons

CSRP2 has its expression controlled by CREB1.